voltage-gated calcium channel activity involved in bundle of His cell action potential
Canis lupus familiaris, Gene Ontology annotations

Enables the transmembrane transfer of a calcium ion by a voltage-gated channel across the plasma membrane of a bundle of His cardiac muscle cell that contributes to the depolarization phase of an action potential. A voltage-gated channel is a channel whose open state is dependent on the voltage across the membrane in which it is embedded.

Identifier: GO:0086057
Synonyms: voltage-gated calcium channel activity involved in bundle of His cardiac muscle cell action potential
Parent terms: is a voltage-gated calcium channel activity involved in cardiac muscle cell action potential
Aspect: molecular function
Evidence codes: IEA electronic annotation

Genes annotated directly (1):
- CACNA2D1 (calcium voltage-gated channel auxiliary subunit alpha2delta 1): contributes to, IEA
